racemase and epimerase activity, acting on carbohydrates and derivatives
Nakaseomyces glabratus CBS 138, Gene Ontology annotations

Catalysis of a reaction that alters the configuration of one or more chiral centers in a carbohydrate molecule.

Identifier: GO:0016857
Parent terms: is a racemase and epimerase activity
Aspect: molecular function
Evidence codes: IEA electronic annotation

Genes annotated directly (1):
- CAGL0L05478g: enables, IEA
